# GOBP_NEGATIVE_REGULATION_OF_GLYCOGEN_METABOLIC_PROCESS

Organism: Mus musculus
Source: MSigDB 2026.2.Mm, GO biological process

negative regulation of glycogen metabolic process

Members (13):
- Ppp1r3b (protein phosphatase 1, regulatory subunit 3B)
- Enpp1 (ectonucleotide pyrophosphatase/phosphodiesterase 1)
- Mir1a-1 (microRNA 1a-1)
- Grb10 (growth factor receptor bound protein 10)
- Ins1 (insulin I)
- Inpp5k (inositol polyphosphate 5-phosphatase K)
- Gfpt1 (glutamine fructose-6-phosphate transaminase 1)
- Pask (PAS domain containing serine/threonine kinase)
- Gsk3b (glycogen synthase kinase 3 beta)
- Prkag3 (protein kinase, AMP-activated, gamma 3 non-catalytic subunit)
- Mir1a-2 (microRNA 1a-2)
- Adra1b (adrenergic receptor, alpha 1b)
- Ins2 (insulin II)

Exact source: GO:0070874
